intracellularly calcium-gated chloride channel activity
Rattus norvegicus, Gene Ontology annotations

Enables the transmembrane transfer of chloride by a channel that opens in response to stimulus by a calcium ion or ions. Transport by a channel involves catalysis of facilitated diffusion of a solute (by an energy-independent process) involving passage through a transmembrane aqueous pore or channel, without evidence for a carrier-mediated mechanism.

Identifier: GO:0005229
Synonyms: intracellular calcium activated chloride channel activity
Parent terms: is a chloride channel activity; is a ligand-gated monoatomic anion channel activity; is a intracellularly calcium-gated channel activity
Aspect: molecular function
Evidence codes: IBA biological aspect of ancestor; IDA direct assay; IEA electronic annotation; IMP mutant phenotype; ISO sequence orthology

Genes annotated directly (11):
- Ano1 (anoctamin 1): enables, IMP PMID:20421283; IDA PMID:24081981; IBA; IEA; 1 more
- Ano2 (anoctamin 2): enables, IDA PMID:24081981; IMP PMID:24081981; IBA; IEA; 1 more
- Best4 (bestrophin 4): enables, IEA; ISO
- Clca1 (chloride channel accessory 1): enables, IEA; IBA
- Clca2 (chloride channel accessory 2): enables, IEA; IBA
- Clca4 (chloride channel accessory 4): enables, IEA
- Clca4l (chloride channel calcium activated 4-like): enables, IEA; IBA
- Clca5 (chloride channel accessory 5): enables, IEA
- Ttyh1 (tweety family member 1): enables, IBA
- Ttyh2 (tweety family member 2): enables, IBA
- Ttyh3 (tweety family member 3): enables, IBA; ISO

Genes annotated directly: enables, ISO (10):
Ano10, Ano4, Ano5, Ano6, Ano7, Ano8, Ano9, Best1, Best3, Clns1a

Shown not to apply (8):
- Ano10 : enables, ISO
- Ano3 (anoctamin 3): enables, ISO
- Ano4 : enables, ISO
- Ano5 : enables, ISO
- Ano6 : enables, ISO
- Ano7 : enables, ISO
- Ano8 : enables, ISO
- Ano9 : enables, ISO
